Organism: Homo sapiens
Source: Enrichr library Rummagene kinases
Set type: gene sets mined from supplementary tables of open-access papers
Resource: https://rummagene.com/

Genes (652):
ABCA9, ACTB, ACTG1, ACTR1A, ACVR2B, ADGRB3, ANK2, AP1S1, AP2M1, AP2S1, AP3M2, APBB1, APLP1, APOD, APOO, ARF1, ARHGDIA, ARHGDIG, ARPC5, ARPP19, ASAH1, ASAP2, ASTN2, ATP1A1, ATP1B1,
ATP5F1B, ATP5F1E, ATP5F1EP2, ATP5IF1, ATP5MC1, ATP5MC2, ATP5MC3, ATP5ME, ATP5MG, ATP5MGL, ATP5MJ, ATP5MK, ATP5PD, ATP5PF, ATP6AP1, ATP6AP2, ATP6V0B, ATP6V0D1, ATP6V0E2, ATP6V1B2, ATP6V1C1, ATP6V1D, ATP6V1E1, ATP6V1F, ATP6V1G1,
ATP8B1, ATXN1, ATXN7L3B, AZIN1, B3GALT2, B4GAT1, BAIAP2L1, BBLN, BCAP31, BCL2, BDP1, BEX1, BEX2, BEX3, BEX4, BRK1, BSG, BSN, BTF3, C2CD5, CA11, CACNA2D3, CADM2, CADM3, CALM1,
CALM3, CALR, CAMK2N1, CAMKV, CAMLG, CAPNS1, CAPS2, CBX6, CCK, CCND3, CCSER1, CCT6A, CCT7, CD24, CD81, CDC37, CDC42, CDK14, CDK8, CEND1, CFL1, CHCHD2, CHCHD2P9, CHD1, CHGB,
CHRM3, CIRBP, CISD1, CKB, CLIP3, CLPTM1, CLU, CMAS, CNTN4, CNTNAP2, COL26A1, COMMD6, COPS6, COPS9, COX4I1, COX5B, COX6B1, COX6C, COX7A1, COX7A2, COX7A2L, COX7A2P2, COX7B, COX7C, COXFA4,
CREG2, CRLF1, CROCC, CTSB, CUTA, CX3CL1, CYCS, CYP46A1, CYRIB, DCC, DDX24, DDX5, DENND6A, DHCR24, DHFR, DHFR2, DHRSX, DIP2B, DKK2, DLC1, DMTN, DNAJA1, DNAJB1, DNAJB2, DOC2A,
DOCK3, DPP10, DRAP1, DRC2, DSCAM, DSTN, DTNA, DYNLL1, DYNLL2, DYNLRB1, EDF1, EEF1A1, EEF1A1P5, EFHD2, EID1, EIF1, EIF1B, EIF4A2, EIF4H, ELOB, ENC1, ENO1, ENO2, EPB41L3, EPHA3,
EPHB6, ESRRG, EVI5, FAIM2, FAU, FCHO2, FER, FGF14, FHIT, FILIP1L, FKBP2, FKBP8, FMN1, FNDC3B, FOXP2, FRMPD4, FSTL4, FTH1, FTL, FUT8, FYRD1, GABARAPL1, GABARAPL2, GABARAPL3, GABRG3,
GAPDH, GAREM1, GDI1, GHITM, GMFB, GNG3, GOT1, GPR158, GPR162, GPR22, GPX4, GRINA, GRM7, GRM8, GUCY1B1, GUK1, H2AZ1, H3-3A, H3-5, HCFC1R1, HCN1, HECW1, HINT1, HIVEP2, HNRNPH2,
HNRNPK, HPCA, HSP90AA1, HSP90AA4P, HSP90AB1, HSP90AB3P, HSP90B1, HSP90B2P, HSPA13, HSPA5, HSPD1, HYOU1, ID2, IDS, IFIT1, IFIT1B, IGSF8, ISCU, ITM2C, KANSL1, KBTBD7, KCNB2, KCND2, KCNIP4, KCNJ9,
KCNK2, KCNQ5, KHDRBS2, KHDRBS3, KIF1A, KLC1, KLHDC3, LAMTOR5, LDB2, LDHA, LDHB, LGALS1, LHFPL6, LMBR1, LRFN5, LRP1B, LRPAP1, LRRC37A, LRRC37A2, LRRC37A3, LRRC37B, LRRTM3, LY6E, MAGI1, MAGI2,
MAP1A, MAP1B, MAPK8IP2, MARCKS, MDGA2, MDH1, MECOM, MED10, MED13L, MGST3, MICOS10-NBL1, MLF2, MLLT11, MMD, MORF4L1, MORF4L2, MRFAP1, MRFAP1L1, MT-CO2, MT-CO3, MT-CYB, MT-ND1, MT-ND2, MT-ND4, MT-ND4L,
MT-ND5, MT3, MTCH1, MYL12A, MYL12B, MYL6, NACA, NALF1, NAP1L2, NAPA, NAPB, NAV3, NBL1, NCDN, NDFIP1, NDRG4, NDUFA1, NDUFA12, NDUFA3, NDUFB1, NDUFB11, NDUFB2, NDUFB4, NDUFB6, NDUFB7,
NDUFB9, NDUFC1, NDUFS2, NDUFS5, NDUFV1, NEBL, NECAP1, NEFM, NFE2L1, NFKB1, NHS, NIPAL2, NLRP1, NNAT, NPTXR, NR2F1, NRG1, NRGN, NSD1, NSF, NSG2, NUDC, OAZ2, OLFM1, OLFM3,
OOEP, OSBP2, OSBPL6, OTUB1, PARK7, PCDH7, PCDH9, PCP4, PDCD5, PDE10A, PDE1C, PDE4B, PDE4D, PEA15, PEBP1, PEG10, PFDN1, PFDN2, PFDN4, PFDN5, PGAM1, PGAM4, PGAP4, PGM2L1, PGRMC1,
PHACTR2, PHF24, PHYHIP, PIN1, PINK1, PJA2, PKM, PLD3, PLEKHA7, PLEKHB2, PMEPA1, PNCK, PNMA1, PNMA2, PNMA8A, POMP, PPDPF, PPIA, PPP2R1A, PRDX1, PRDX5, PRKD1, PRNP, PRSS23, PSAP,
PSD3, PSMA4, PSMA7, PSMB1, PSMB5, PSMC3, PSMD8, PTGR1, PTMA, PTPN12, PTPN20, PTPN9, PTPRN, PTPRT, PTS, R3HDM2, RAB11A, RAB3A, RAB6B, RABAC1, RAC1, RACK1, RALYL, RAN, RBX1,
REEP5, RETREG2, RFK, RGS4, RGS6, RGS7, RHBDD2, RIMS1, RORA, RPL10A, RPL11, RPL13A, RPL14, RPL15, RPL18, RPL19, RPL21, RPL23, RPL23A, RPL24, RPL27, RPL27A, RPL28, RPL29, RPL3,
RPL30, RPL31, RPL32, RPL34, RPL35A, RPL36, RPL36A, RPL36AL, RPL37, RPL37A, RPL37AP8, RPL38, RPL4, RPL5, RPL6, RPL7, RPL7A, RPL7L1, RPL8, RPLP0, RPLP0P6, RPLP1, RPLP2, RPS11, RPS12,
RPS13, RPS14, RPS15, RPS15A, RPS16, RPS17, RPS18, RPS19, RPS20, RPS23, RPS24, RPS25, RPS27, RPS27A, RPS28, RPS3, RPS4X, RPS5, RPS6, RPS7, RPS8, RPS9, RPSA, RPSA2, RRAGA,
RSL24D1, RTL8A, RTL8B, RTL8C, RTN4, RUNDC3A, S100A6, SAMD12, SAP18, SARAF, SCAI, SCG3, SCG5, SCN3B, SCOC, SEC16B, SEC62, SELENOW, SEMA3E, SEPTIN3, SERINC1, SET, SETSIP, SEZ6L2, SH3BGRL,
SH3BGRL3, SKP1, SLC17A7, SLC22A17, SLC25A4, SLC2A14, SLC2A3, SLC30A3, SLC47A1, SLC47A2, SLC9A6, SLIRP, SNCB, SNCG, SNRPD2, SNRPN, SNU13, SNURF, SOD1, SPCS1, SPOCK2, SPRYD3, SRP14, SRSF7, SSU72,
ST6GALNAC3, STARD13, STMN1, STMN2, STMN3, STMN4, SUB1, SUMO3, SV2A, SYN1, SYNC, SYP, SYT11, SYT13, SYT17, SYT4, TAGLN3, TBC1D5, TCEAL5, TCEAL7, TCF12, TDO2, TERF2IP, THRA, THRB,
THY1, TIMP2, TJP1, TM2D3, TMA7, TMA7B, TMEM117, TMEM132A, TMEM14A, TMEM59L, TMEM9, TMSB10, TMSB4X, TNIK, TNRC6A, TOLLIP, TOM1L1, TOMM20, TOMM7, TOX4, TPI1, TPRG1L, TPT1, TPT1P8, TRIM23,
TRMT112, TRPM3, TSPAN7, TSPYL1, TSPYL6, TTC9B, TUBA1A, TUBA1B, TUBA4A, TUBB, TUBB2A, TUBB4A, TUBB4B, TUFM, TXN, TXNRD1, UBA1, UBA52, UBB, UBC, UBE2V2, UBL5, UBQLN2, UCHL1, UHMK1,
UQCR10, UQCRB, UQCRH, UQCRHL, UQCRQ, USP11, USP5, VDAC1, VDAC3, VSNL1, VTI1A, VWC2, WARS1, WBP11, WBP2, WSB2, XKR6, YJU2, YWHAB, YWHAE, YWHAG, YWHAH, YWHAZ, ZBTB18, ZEB1,
ZMAT2, ZNF385B

Gene list: PMC9547805-401 2022 2497 MOESM6 ESM.xlsx-L4 LRRK1 EN-Unnamed 0 LRRK1
Study: PMC9547805
